medullary zone of lymph gland primary lobe
Drosophila melanogaster, Alliance of Genome Resources curated wild-type expression

Core region of the primary lobes of the lymph gland, consisting of undifferentiated hemocyte progenitors (prohemocytes). Prohemocytes become restricted to this region at late third instar stage.

Identifier: FBbt:00100312
Synonyms: medullary zone of anterior lymph gland pair; MZ
Parent terms: is a portion of tissue; part of primary lobe of embryonic/larval lymph gland

Genes expressed here (16):
- Akt (Akt kinase): (wandering third instar larval stage, immunohistochemistry) PMID:22951642
- dome (domeless): (third instar larval stage, in situ reporter) PMID:19482944; (third instar larval stage, in situ reporter) PMID:20168330; 4 more
- et (eye transformer): (third instar larval stage, RNA in situ) PMID:20689801
- gig (gigas): (wandering third instar larval stage, immunohistochemistry) PMID:22951642
- Jupiter (jupiter): (third instar larval stage, in situ reporter) PMID:15857916
- lwr (lesswright): (third instar larval stage, immunohistochemistry) PMID:23213407
- odd (odd skipped): (third instar larval stage, immunohistochemistry) PMID:21381183
- Pten (Phosphatase and tensin homolog): (wandering third instar larval stage, immunohistochemistry) PMID:22951642
- Rheb (Ras homolog enriched in brain): (wandering third instar larval stage, immunohistochemistry) PMID:22951642
- shg (shotgun): (third instar larval stage, immunohistochemistry) PMID:15857916; (larval stage, immunohistochemistry) PMID:19460351
- Su(H) (Suppressor of Hairless): (larval stage, immunohistochemistry) PMID:20876645
- Tep4 (Thioester-containing protein 4): (larval stage, in situ reporter) PMID:20876645; (third instar larval stage, immunohistochemistry) PMID:26150488; 2 more
- Thor (thor): (wandering third instar larval stage, immunohistochemistry) PMID:22951642
- trol (terribly reduced optic lobes): (third instar larval stage, in situ reporter) PMID:23510717; (third instar larval stage, immunohistochemistry) PMID:23510717; 1 more
- upd3 (unpaired 3): (third instar larval stage, in situ reporter) PMID:15857916; (third instar larval stage, RNA in situ) PMID:20689801
- wg (wingless): (second instar larval stage, immunohistochemistry) PMID:19460351; (third instar larval stage, immunohistochemistry) PMID:19460351
